Organism: Aspergillus nidulans FGSC A4
Source: Gene Ontology annotations
Aspect: biological process
Evidence codes: IBA biological aspect of ancestor

Genes annotated directly (1):
- ANIA_11038 (uncharacterized protein): involved in, IBA

Further genes annotated to more specific terms (38):
- ANIA_05482 (Ran GTPase)
- ANIA_02120 (karyopherin kapJ)
- nop58 (RNA-processing protein NOP58)
- ANIA_02438 (GTPase GPN2)
- kapA (karyopherin alpha)
- ANIA_07481 (Iwr1 domain-containing protein)
- ANIA_02164 (putative importin beta-5 subunit)
- ANIA_00806 (WD repeat protein)
- nap1 (histone chaperone NAP1)
- ANIA_05536 (GTPase NPA3)
- ANIA_05717 (nuclear import receptor PSE1)
- ANIA_04053 (protein kapH)
- ANIA_05499 (protein mlp1)
- ANIA_04499 (protein nsp1)
- ANIA_02086 (FG-nucleoporin NUP159)
- ANIA_11123 (uncharacterized protein)
- ANIA_01064 (protein nup57)
- ANIA_06006 (karyopherin kapD)
- ANIA_01238 (protein nup120)
- pbsA
- ANIA_00926 (karyopherin-beta family protein kapC)
- ANIA_04862 (GTPase-activating protein RNA1)
- sec13 (GTPase-activating protein SEC13)
- ANIA_00906 (karyopherin beta)
- ANIA_10034 (OPI10 family protein)
- ANIA_09109 (protein nup85)
- nic96 (linker nucleoporin NIC96)
- ANIA_06143 (protein nup82)
- ANIA_06738 (protein nup170)
- ANIA_10112 (nucleoporin)
- ANIA_03454 (protein pom152)
- ntf2
- ANIA_05627 (protein sonB)
- ANIA_04293 (protein nup133)
- ANIA_01190 (protein nup84)
- ANIA_01223 (putative signal sequence-binding GTPase GPN3)
- ANIA_07731 (protein kapN)
- ANIA_06734 (nuclear import receptor MTR10)

GO term: protein localization to nucleus
A process in which a protein transports or maintains the localization of another protein to the nucleus.
Identifier: GO:0034504
Synonyms: protein localisation to nucleus; protein localization in cell nucleus; protein localization in nucleus
Parent terms: is a protein localization to organelle
Child terms with annotated genes: protein import into nucleus (37); protein localization to nuclear envelope (2); protein localization to nucleolus (1)
